Compounds and their targets, DrugCentral
Organism: Salmonella choleraesuis (strain SC-B67)

daptomycin: Outer membrane porin protein OmpD (ompD; transporter)
